# YKG-1

Organism: Homo sapiens
Source: Harmonizome dataset GDSC Cell Line Gene Expression Profiles
Set type: cell line
Association: gene-cell line associations by differential expression of gene across cell lines
Measurement: gene expression by microarray

A immortal human brain-derived cell line cell that has the characteristics: Human cell line derived from glioblastoma. TKG0453(Deposited from Tohoku Univ.). (Cell Line Ontology, CLO_0050640)

High expression (94):
- MAGI2 (membrane associated guanylate kinase, WW and PDZ domain containing 2)
- PIEZO2 (piezo type mechanosensitive ion channel component 2)
- PSMA7 (proteasome 20S subunit alpha 7)
- ITGA8 (integrin subunit alpha 8)
- RGS2 (regulator of G protein signaling 2)
- TMEM100 (transmembrane protein 100)
- CDC27 (cell division cycle 27)
- STC1 (stanniocalcin 1)
- GOLIM4 (golgi integral membrane protein 4)
- UBXN4 (UBX domain protein 4)
- NXPE3 (neurexophilin and PC-esterase domain family member 3)
- LRRC17 (leucine rich repeat containing 17)
- UQCRC1 (ubiquinol-cytochrome c reductase core protein 1)
- AP2S1 (adaptor related protein complex 2 subunit sigma 1)
- AKAP10 (A-kinase anchoring protein 10)
- SOX5 (SRY-box transcription factor 5)
- HIPK2 (homeodomain interacting protein kinase 2)
- CLEC2B (C-type lectin domain family 2 member B)
- PSMD1 (proteasome 26S subunit, non-ATPase 1)
- RCN2 (reticulocalbin 2)
- LAIR2 (leukocyte associated immunoglobulin like receptor 2)
- FGF5 (fibroblast growth factor 5)
- GALR1 (galanin receptor 1)
- YWHAQ (tyrosine 3-monooxygenase/tryptophan 5-monooxygenase activation protein theta)
- SIM2 (SIM bHLH transcription factor 2)
- ETV1 (ETS variant transcription factor 1)
- COPS8 (COP9 signalosome subunit 8)
- COL4A6 (collagen type IV alpha 6 chain)
- HTR2A (5-hydroxytryptamine receptor 2A)
- POLR2J (RNA polymerase II subunit J)
- ATP2B1 (ATPase plasma membrane Ca2+ transporting 1)
- NDUFB2 (NADH:ubiquinone oxidoreductase subunit B2)
- EXTL3 (exostosin like glycosyltransferase 3)
- C7 (complement C7)
- HUS1 (HUS1 checkpoint clamp component)
- DNM3 (dynamin 3)
- IDE (insulin degrading enzyme)
- OR7C2 (olfactory receptor family 7 subfamily C member 2)
- SRPK2 (SRSF protein kinase 2)
- POU3F2 (POU class 3 homeobox 2)
- MID1 (midline 1)
- RO60 (Ro60, Y RNA binding protein)
- EN1 (engrailed homeobox 1)
- LYPD1 (LY6/PLAUR domain containing 1)
- JADE1 (jade family PHD finger 1)
- SNTB2 (syntrophin beta 2)
- NDUFA7 (NADH:ubiquinone oxidoreductase subunit A7)
- ANGPT2 (angiopoietin 2)
- RHOBTB3 (Rho related BTB domain containing 3)
- MMP16 (matrix metallopeptidase 16)
- CNIH3 (cornichon family AMPA receptor auxiliary protein 3)
- ESRRB (estrogen related receptor beta)
- VGLL4 (vestigial like family member 4)
- CDK2AP1 (cyclin dependent kinase 2 associated protein 1)
- GABRB1 (gamma-aminobutyric acid type A receptor subunit beta1)
- DCP1A (decapping mRNA 1A)
- HCG9 (HLA complex group 9)
- FOXF1 (forkhead box F1)
- CPN2 (carboxypeptidase N subunit 2)
- LIPF (lipase F, gastric type)
- SLC14A1 (solute carrier family 14 member 1 (Kidd blood group))
- FOXF2 (forkhead box F2)
- ZEB1 (zinc finger E-box binding homeobox 1)
- SAE1 (SUMO1 activating enzyme subunit 1)
- GNAI2 (G protein subunit alpha i2)
- LHCGR (luteinizing hormone/choriogonadotropin receptor)
- TRPA1 (transient receptor potential cation channel subfamily A member 1)
- PHC2 (polyhomeotic homolog 2)
- TCF12 (transcription factor 12)
- SHCBP1 (SHC binding and spindle associated 1)
- YWHAE (tyrosine 3-monooxygenase/tryptophan 5-monooxygenase activation protein epsilon)
- NDUFA1 (NADH:ubiquinone oxidoreductase subunit A1)
- GPR39 (G protein-coupled receptor 39)
- RAB9BP1 (RAB9B, member RAS oncogene family pseudogene 1)
- USP13 (ubiquitin specific peptidase 13)
- ZNF148 (zinc finger protein 148)
- ITGB8 (integrin subunit beta 8)
- SRP14 (signal recognition particle 14)
- NXPE4 (neurexophilin and PC-esterase domain family member 4)
- TIAL1 (TIA1 cytotoxic granule associated RNA binding protein like 1)
- AP2M1 (adaptor related protein complex 2 subunit mu 1)
- PIMREG (PICALM interacting mitotic regulator)
- ZNF460 (zinc finger protein 460)
- GALNT11 (polypeptide N-acetylgalactosaminyltransferase 11)
- KRT75 (keratin 75)
- KLHL27 (kelch like family member 27)
- FOXG1 (forkhead box G1)
- WDR48 (WD repeat domain 48)
- NETO2 (neuropilin and tolloid like 2)
- TMEM115 (transmembrane protein 115)
- UBA1 (ubiquitin like modifier activating enzyme 1)
- SEC24A (SEC24 homolog A, COPII component)
- SALL1 (spalt like transcription factor 1)
- PON2 (paraoxonase 2)

Low expression (133):
- ACRV1 (acrosomal vesicle protein 1)
- MATN1 (matrilin 1)
- ATF4 (activating transcription factor 4)
- ZNF79 (zinc finger protein 79)
- GDI2 (GDP dissociation inhibitor 2)
- SLC7A1 (solute carrier family 7 member 1)
- QSER1 (glutamine and serine rich 1)
- SNX15 (sorting nexin 15)
- MSMO1 (methylsterol monooxygenase 1)
- TMEM41B (transmembrane protein 41B)
- NUMB (NUMB endocytic adaptor protein)
- SLC9A8 (solute carrier family 9 member A8)
- SMG6 (SMG6 nonsense mediated mRNA decay factor)
- SGCD (sarcoglycan delta)
- BBC3 (BCL2 binding component 3)
- OSGEP (O-sialoglycoprotein endopeptidase)
- SPTLC2 (serine palmitoyltransferase long chain base subunit 2)
- HLA-DMB (major histocompatibility complex, class II, DM beta)
- CD8A (CD8 subunit alpha)
- SIX2 (SIX homeobox 2)
- PTPN6 (protein tyrosine phosphatase non-receptor type 6)
- TKFC (triokinase and FMN cyclase)
- NADSYN1 (NAD synthetase 1)
- LGR4 (leucine rich repeat containing G protein-coupled receptor 4)
- CHRNE (cholinergic receptor nicotinic epsilon subunit)
- GRK3 (G protein-coupled receptor kinase 3)
- ADCY7 (adenylate cyclase 7)
- POLM (DNA polymerase mu)
- RPS3 (ribosomal protein S3)
- SRSF5 (serine and arginine rich splicing factor 5)
- KRT17 (keratin 17)
- HCLS1 (hematopoietic cell-specific Lyn substrate 1)
- PCBP1 (poly(rC) binding protein 1)
- KIAA1217 (KIAA1217)
- AHSA2P (activator of HSP90 ATPase homolog 2, pseudogene)
- FAF1 (Fas associated factor 1)
- SLC3A2 (solute carrier family 3 member 2)
- ZNF614 (zinc finger protein 614)
- CYP2E1 (cytochrome P450 family 2 subfamily E member 1)
- KIF5A (kinesin family member 5A)
- UFM1 (ubiquitin fold modifier 1)
- ALOX5AP (arachidonate 5-lipoxygenase activating protein)
- WHR1 (winged helix repair factor 1)
- HK2 (hexokinase 2)
- SERPINB3 (serpin family B member 3)
- ZBTB14 (zinc finger and BTB domain containing 14)
- MYO7A (myosin VIIA)
- C1QTNF3 (C1q and TNF related 3)
- MRPS27 (mitochondrial ribosomal protein S27)
- SYN2 (synapsin II)
- OSBP (oxysterol binding protein)
- HIPK3 (homeodomain interacting protein kinase 3)
- HERPUD1 (homocysteine inducible ER protein with ubiquitin like domain 1)
- ZFAND1 (zinc finger AN1-type containing 1)
- CD160 (CD160 molecule)
- RFPL3S (RFPL3 antisense)
- RAP1GAP (RAP1 GTPase activating protein)
- GPR75 (G protein-coupled receptor 75)
- TTC17 (tetratricopeptide repeat domain 17)
- GABRR2 (gamma-aminobutyric acid type A receptor subunit rho2)
- ERP29 (endoplasmic reticulum protein 29)
- ZNF702P (zinc finger protein 702, pseudogene)
- KCNJ3 (potassium inwardly rectifying channel subfamily J member 3)
- POM121L9P (POM121 transmembrane nucleoporin like 9, pseudogene)
- TAF1D (TATA-box binding protein associated factor, RNA polymerase I subunit D)
- TSPAN12 (tetraspanin 12)
- LIAS (lipoic acid synthetase)
- RRP8 (ribosomal RNA processing 8)
- HAL (histidine ammonia-lyase)
- SDAD1 (SDA1 domain containing 1)
- DTX4 (deltex E3 ubiquitin ligase 4)
- BBS1 (Bardet-Biedl syndrome 1)
- GPR176 (G protein-coupled receptor 176)
- RPS13 (ribosomal protein S13)
- CFAP44 (cilia and flagella associated protein 44)
- ZFYVE26 (zinc finger FYVE-type containing 26)
- PDCD6 (programmed cell death 6)
- BICRA (BRD4 interacting chromatin remodeling complex associated protein)
- PALS2 (protein associated with LIN7 2, MAGUK p55 family member)
- DHCR7 (7-dehydrocholesterol reductase)
- SC5D (sterol-C5-desaturase)
- RFPL2 (ret finger protein like 2)
- AK2 (adenylate kinase 2)
- KCNJ5 (potassium inwardly rectifying channel subfamily J member 5)
- GPR37 (G protein-coupled receptor 37)
- HSD17B8 (hydroxysteroid 17-beta dehydrogenase 8)
- PLCB1 (phospholipase C beta 1)
- SLCO1A2 (solute carrier organic anion transporter family member 1A2)
- GRM8 (glutamate metabotropic receptor 8)
- SLC7A5 (solute carrier family 7 member 5)
- NEB (nebulin)
- POU3F1 (POU class 3 homeobox 1)
- MRFAP1L1 (Morf4 family associated protein 1 like 1)
- USP29 (ubiquitin specific peptidase 29)
- SLC7A9 (solute carrier family 7 member 9)
- CD4 (CD4 molecule)
- ILK (integrin linked kinase)
- CSTF3 (cleavage stimulation factor subunit 3)
- RAB6A (RAB6A, member RAS oncogene family)
- CNTN1 (contactin 1)
- KLHL28 (kelch like family member 28)
- TPP1 (tripeptidyl peptidase 1)
- PGGHG (protein-glucosylgalactosylhydroxylysine glucosidase)
- HLA-DMA (major histocompatibility complex, class II, DM alpha)
- CNNM4 (cyclin and CBS domain divalent metal cation transport mediator 4)
- NOVA1 (NOVA alternative splicing regulator 1)
- RAPGEF4 (Rap guanine nucleotide exchange factor 4)
- PAPPA (pappalysin 1)
- XBP1 (X-box binding protein 1)
- CNTNAP2 (contactin associated protein 2)
- IL10RA (interleukin 10 receptor subunit alpha)
- ALKBH1 (alkB homolog 1, histone H2A dioxygenase)
- B3GALT4 (beta-1,3-galactosyltransferase 4)
- KAT5 (lysine acetyltransferase 5)
- LRBA (LPS responsive beige-like anchor protein)
- MYCNOS (MYCN opposite strand)
- HIVEP3 (HIVEP zinc finger 3)
- ANO1 (anoctamin 1)
- KLK2 (kallikrein related peptidase 2)
- PDK1 (pyruvate dehydrogenase kinase 1)
- TM7SF2 (transmembrane 7 superfamily member 2)
- DHRS12 (dehydrogenase/reductase 12)
- PCK2 (phosphoenolpyruvate carboxykinase 2, mitochondrial)
- SAV1 (salvador family WW domain containing protein 1)
- PPFIA1 (PPFI scaffold protein A1)
- DOK5 (docking protein 5)
- RFC1 (replication factor C subunit 1)
- GCA (grancalcin)
- PPM1A (protein phosphatase, Mg2+/Mn2+ dependent 1A)
- F9 (coagulation factor IX)
- MICOS10P1 (MICOS10 pseudogene 1)
- ZIM2 (zinc finger imprinted 2)
- OR3A2 (olfactory receptor family 3 subfamily A member 2)
